U178
Homo sapiens, Harmonizome dataset CCLE Cell Line Gene Expression Profiles

cell line derived from central nervous system (Cancer Cell Line Encyclopedia)

Set type: cell line
Association: gene-cell line associations by differential expression of gene across cell lines
Measurement: gene expression by microarray

High expression (363):
MICA, SPEG, POGLUT3, STOML1, NIPAL3, APH1B, BTN2A1, CCN4, PCDHB17P, TECRL, P3H3, OPN4, VASN, A1BG-AS1, URGCP, ARSA, MEGF6, CHST14, STEAP3, C1QTNF2, TRPC1, COL16A1, SEMA4F, LAMB2, MYH9,
FKRP, TMED1, NFASC, NPR2, FKBP14, AMIGO3, KCTD10, P4HA2, ZBTB47, UAP1L1, HGFAC, FBXL19-AS1, FPR1, CADM3, EVC, TMEM127, SCG5, STIMATE, GAS8-AS1, PCDHB7, P3H4, MANBA, HYAL2, SLC26A6, MMP14,
TMX3, CHRNA4, FAM225A, CARMN, PCDHB3, B4GALNT1, PRNT, APOBEC3F, HCFC2, COLGALT1, OLFML2B, TXNDC15, VPS9D1, RIN1, SSPN, RHBDD3, MGAT5B, FAT4, GPR107, TRAM1L1, MICOS13, FDPS, RXFP3, COL18A1-AS1, MUL1,
KCTD4, HTT, TMEM43, ACIN1, LRPAP1, MAN1B1, TOR1B, PLPP7, OTOGL, SLC12A4, SLC4A3, FHIP2B, ZDHHC1, TMEM239, LOC100126784, SCRN2, SLC6A11, PODNL1, TTYH3, P3H1, PIEZO1, TEX264, SCRN1, DPT, PCDH10,
TMPRSS15, PIGY, TMEM119, IL11, INTS1, XYLT2, S100A3, QSOX2, OXT, RUSC2, LOC100506870, SLC39A7, POMT2, ARSF, NPAS4, PDCD1, THY1, FAM99B, TMEM175, WDR6, C3orf18, CDH10, IL5, B3GNT9, GADD45GIP1,
PIGG, DBH-AS1, LRRC15, PPIC, BMPER, CNTN5, PLCZ1, TSPAN10, PCOLCE, ZNRF4, NAGLU, B3GNT1, SLC61A1, PRR34, NKX3-2, TNK2, KIFC3, EPDR1, C22orf46P, TRBV7-8, MMP2, C1orf122, PSG4, COL1A2, TNS2,
SSTR5, MESD, CYB561D2, BTD, MIR1-1HG, GPR68, CHADL, CACNA1C, SLC9A5, EMC1, PNPLA3, TSR3, DGCR5, SPPL2A, B3GALT6, LLGL1, SUN2, FAHD2A, PLCB3, PSKH1, HECW2, ATRAID, MTHFD2L, PSPN, SLC35D1,
CCDC107, MAP7D1, DIRC3, GNB3, AP5Z1, TENM2, FTHL17, SNX17, CES1P1, ACKR1, ZC3H7B, DNER, GPR45, SMPD1, ABCB8, RAB11FIP5, CRELD2, LOC100506827, TNIP3, GARIN1A, SLC22A4, PDGFRB, CFAP100, CCBE1, ZNF771,
NPY4R, CTRB2, SYNC, MIRLET7BHG, SARDH, TSSC4, POMGNT2, TMEM120B, LRFN3, GLT8D2, GNAZ, MARCHF4, MEIS3, MPP4, KLK14, NEUROG1, PIAS4, PANX1, LOC100652768, PIGK, RABAC1, MPIG6B, PARP3, BDNF, LOC100288152,
CMKLR2, LMNB2, RTL3, TMUB2, DYNLL1, CLDND1, TOLLIP, TRAPPC5, SCAP, PCNX2, ARHGEF40, NTNG1, LOXL1, ZDHHC8, IL12A, CCDC134, LOC283335, LRRN4CL, OXSR1, ANGPTL2, ADAMTS14, KIF26B, MLN, LEMD2, NAGK,
ZBTB12, ITGA5, SNX18, HLCS, STT3A, TMEM158, SLC38A12, NLGN4Y, EXTL3, AFP, ZNF469, MMP19, MRPL28, CARTPT, CDH12, JPH2, ABO, FOXD1, C22orf23, ANPEP, PDCD1LG2, CDK15, ANKRD52, TMEM109, RHOT2,
ALX4, NTNG2, UQCR10, SEC22C, CYP26B1, CSMD3, LIN7B, REX1BD, ADGRE1, MFAP2, PIAS3, MTOR, KCNK16, CNTNAP1, CEP164, PCDHB16, LTB4R2, SSR4P1, VEPH1, RNF7, MICAL3, USP9Y, MVK, TOR1A, VWA5B1,
SPAG7, CHIT1, FAM50A, COL6A3, FAM187B, MGAM, CTSL, RP9P, LZTR1, LOC100506813, COLEC12, NCBP3, PLEKHN1, ATP8B2, H1-7, SEPTIN7, MMP3, XYLT1, GNRH2, CTIF, YKT6, CCNP, AOX1, MRC2, CYB561D1,
FUCA2, LMF2, OR2C1, ASMTL-AS1, GRIN1, ACTR1B, UBE2M, QSOX1, SSR2, STARD3NL, IL24, KCTD17, ADAMTS16, BRK1, AZGP1P1, PHLDB1, CDK20, CADM2, DERL2, FGF6, SPOCD1, GPT, CKAP4, SHH, MYOCD,
LOC100128653, CACNA2D3, CPLANE2, MGAT1, DBNL, OSTC, CDK9, AKIP1, FSTL3, SHISA4, CALHM5, CD81, RNF215

Low expression (509):
SCAF1, ERMN, FSCN3, TCHH, COL4A6, OSTCP1, DEFA5, NSG2, GKN2, N4BP2L2-IT2, FYCO1, ZSCAN12P1, KCNA3, PVRIG, TSBP1, KCNJ14, RAB39A, ERBB4, NEUROD4, SLC38A11, NAXD, EXOC3L2, TSGA13, PPA1, KIF16B,
C11orf42, MPEG1, SNAP91, NAA16, THSD7A, LOC388942, OR51I2, GSTM5, LAIR2, TRAV17, WNT11, LINC01618, AGXT2, LOC400794, ATE1, MTMR1, ACAT2, C1RL-AS1, TPP2, RIBC2, SYNGR2, SULT1A1, ENTPD3, HOXC12, PPM1E,
REM2, PIP5K1B, RNLS, OR1D2, MORC2-AS1, PIK3AP1, ECHDC2, OR1C1, LOC100505918, STEEP1, ACP3, CCDC125, SCN3B, SALL2, KRT76, VRK2, FLJ31104, CD200, SLC30A8, KCNK17, ITGAD, ENKUR, ODAPH, KCNJ16, SYTL5,
P2RY10, TRUB1, FAM53A, NALCN, TLR8, ARID2, H2AC15, ZNF385A, HCCAT5, NME8, GPX2, ZNF717, TDRG1, NR2C1, LOC100506351, DHCR7, CHFR, ZIC3, OR2H1, LRP2, ZFP2, GPR153, IGFL2, TTTY12, UBXN11,
RPL22, LOC100507461, ALDH5A1, SPRR4, TNKS2, EPOP, CYP2C9, MS4A12, KIF25-AS1, PHF13, EMID1, CYSLTR2, H1-0, PRXL2A, SLC25A31, LOC647323, PGLYRP4, KRR1, FMO2, CXCL10, KRT6A, CFAP57, STEAP4, ESYT3, H2BC1,
DDX4, SPINK2, CCDC88C, TRMT2B, HS3ST2, PMCHL1, ZNF33B, NKAIN3, GABRP, LCN1, CNR2, DLG3, TSIX, PPP2R2D, RNASE2CP, CD93, VAT1L, GYPE, YOD1, PIN4, PRDX2, MRPS31, GAL3ST4, PEX5L, CACUL1,
LGALS4, AGO2, LINC00324, WNT2, HTATIP2, TSPYL6, MCMBP, ATP5F1C, FAM222B, CRABP1, OR5P2, KLHL26, GDI2, CD320, SUPT20H, GFRA1, SPINK5, CPNE9, CCL17, CIMIP2B, PPP4R3B, FAM182B, PSG11, LINC01148, TRMT9B,
PLAGL2, LEKR1, TRPA1, LOC400655, RBL2, LINC00113, PRSS3, KRT38, LOC100507389, VIPR1, UBE2K, ADAM29, EGFL6, DDX50, NYNRIN, GNA15, ATRNL1, PKD1L1, PRICKLE3, SLC23A1, AP3M1, CORO2B, TAS2R4, ANKRD26P3, MYCL,
LOC644794, RPS6KA5, CTSH, ABCB9, ABRAXAS2, EHHADH, KRT24, LHFPL1, DNAJC4, KRT6B, CPXM1, ZC2HC1B, DAPK2, TTLL13, GHITM, ARL5B, LINC01555, TUFT1, MAP3K9, SPINK6, TYSND1, GABRG1, FAM3B, PCDH11X, SMOC2,
MUCL1, UMOD, TCN1, YPEL3, DNAH3, STKLD1, RCAN2, PROSER1, KRT82, LIAS, MYH10, GRIK4, CASTOR3P, SLC8A1, MARS2, CYBA, GATAD2B, CDV3, CNTN1, TRAV8-6, NUDT5, CELSR2, CCDC148, ENOSF1, HAO2,
MGC16275, COL4A4, PTPRA, SHROOM4, TUSC7, ZNF74, LGI1, CSPG5, HDHD3, TRHDE, NSUN5, TNMD, SLAMF6, SLC24A4, GIMAP4, ZNF572, CCDC54, SAXO4, ADAD1, CAMTA1, KBTBD7, CACNG6, TP53INP1, ABLIM1, LOC100271832,
EXOC6, PLD5, NME6, TERF2, HEATR9, IGLV3-25, RIOX1, PER3P1, ATP12A, HTR2C, TMEM72-AS1, TAS2R38, MED25, ZBED8L, CACNG5, KRAS, ZFAND4, GDPD2, MS4A6A, RBM17, UVRAG-DT, GJB2, PSORS1C2, NLRC3, N4BP2L1,
ANAPC16, PAK4, DCLRE1C, SULT1B1, AMBN, DNAI7, ADGRV1, HSPA1L, MOAP1, LOC284023, FRRS1L, USPL1, RNF39, ASB14, SCIN, DYNLT2, DNAH12, TRAV30, DPPA4, LOC100507250, LOC388882, GNRHR, DYNLT5, C20orf202, LOC729506,
ERICH6, MCM3AP-AS1, DOK5, BPESC1, GLUD1, HHLA2, RPL31, GLMP, NUDT13, RBM38, CCN6, FGB, ART3, PIK3C2B, LGALS8-AS1, SERPINA12, LOC692247, SRRM4, USP6NL, YDJC, TEC, FCAMR, LOC283588, FABP1, MTPAP,
TFAP4, FSCB, FBXW11, YBX2, ADAP2, OIT3, OLFML1, HNRNPF, LYZ, LYPD6B, MAML3, RLIG1, LINC00309, SLC46A2, BOLA1, CDC14A, SLC17A4, CDH3, TAF3, ZNF547, H2AC16, TIMP4, OR1F1, LHFPL5, SERHL2,
STMN4, SORT1, SLC10A1, PARG, RBM26, MRPL57, ERFE, MXI1, NOP14-AS1, IRF3, AP1G2, MIPOL1, ABHD3, ARX, CHRNA9, R3HCC1L, USP34, CCL25, LMTK1, GLUD2, ST6GALNAC2, DPPA2, NR2C2AP, CFAP221, EIF4EBP2,
KLB, WTAP, BANK1, WFDC1, FRAT2, CPB1, RCCD1, MDH1B, PAK3, CCDC69, DIS3, ARK2C, FRAT1, IFT172, CCDC59, PLEKHB1, PRELID3B, SRFBP1, LOC100506125, TUBB4A, FLJ32790, CLDN2, NIPAL4, CARD18, PARK7,
RAP2A, DPM1, LNX2, TMEM216, ABHD17B, OR8G1, TREM1, GFM1, COLEC10, ACTN2, LINC00520, AFTPH, ZNF185, CACNA1S, RIMKLA, ZNF33A, RPS27A, BTAF1, AMOT, YME1L1, KHDRBS2, PMCH, GALC, MYO1F, MEST,
TAAR3P, GGACT, PARS2, H1-6, LOC145783, KLHDC3, PTER, AP2A1, SNORC, OR51B4, POLR1D, PP12613, LOC339593, METTL21EP, CNBD1, QNG1, SNX10, JMJD8, CARD9, SPATA8, AACSP1, DDX3X, SEMA4G, HAS1, CLC,
GRIN2B, TNFRSF10A, MED4, AK4, ZNF622, DHX40, TRDC, AIFM2, ZNF876P, PAQR5, KCNK2, TRIM48, FAM204A, GPR52, PLCXD3, DICER1, ECD, FCN1, RDM1, KRABD1-AS1, GUCA1C, NOL9, SLC18A2, TMEM125, ZCCHC12,
PDS5A, PHETA2, AICDA, ZNF502, IL2RA, FCGR2B, ZSCAN16, MRPL30, ZNF138
